Relations of Homo sapiens HSP90B1 in curated interaction databases, through Pathway Commons

HSP90B1 interacts with AAR2 (BioGRID) [PMID 28515276]; ACADM (BioGRID) [PMID 26344197]; ACE2 (BioGRID) [PMID 34709727, 36584595]; ACTR1A (BioGRID) [PMID 35831314]; ACTR3 (BioGRID) [PMID 34079125]; ADAMTS3 (IntAct/BioGRID) [PMID 30021884]; ADRB2 (BioGRID) [PMID 23798571]; AGR2 (BioGRID) [PMID 30575818]; AGRN (BioGRID) [PMID 29872149]; AHCY (IntAct) [PMID 28877994]; AHSA1 (BioGRID) [PMID 35271311]; AIMP1 (BioGRID) [PMID 20510162]; AIMP2 (BioGRID) [PMID 35546148]; AK9 (BioGRID) [PMID 26344197]; AKAP1 (BioGRID) [PMID 34079125]; AKT1 (BioGRID) [PMID 31534518]; ALDH1L1 (BioGRID) [PMID 29979702]; ALDOA (BioGRID) [PMID 24981860]; AMFR (BioGRID) [PMID 21343306]; ANKRD55 (BioGRID) [PMID 31620119]; ANPEP (BioGRID) [PMID 34709727]; ANXA5 (BioGRID) [PMID 24981860]; ANXA8 (BioGRID) [PMID 30021884]; ANXA8L1 (IntAct/BioGRID) [PMID 30021884]; APAF1 (BioGRID) [PMID 25737303].
HSP90B1 interacts with APOB (BioGRID/HPRD) [PMID 9694898, 12397072]; APOO (BioGRID) [PMID 32877691]; APP (IntAct) [PMID 32814053]; ARAF (IntAct/BioGRID) [PMID 25852190, 29777862]; ARF4 (BioGRID) [PMID 35271311]; ARHGAP24 (BioGRID) [PMID 36168627]; ARMC5 (BioGRID) [PMID 35687106]; ARSA (BioGRID) [PMID 33961781]; ASGR1 (HPRD) [PMID 12167617]; ASPM (IntAct/BioGRID) [PMID 30021884]; ATF1 (BioGRID) [PMID 25192599]; ATF2 (IntAct/BioGRID) [PMID 22304920]; ATG16L1 (BioGRID) [PMID 30196744, 37689310]; ATP1A1 (BioGRID) [PMID 35681168]; ATP5F1C (BioGRID) [PMID 31536960]; ATXN3 (BioGRID) [PMID 30455355]; AUH (BioGRID) [PMID 31536960]; AURKB (BioGRID) [PMID 31586073]; AXL (IntAct/BioGRID) [PMID 35384245]; BAG1 (BioGRID) [PMID 34428256]; BAG4 (BioGRID) [PMID 35271311]; BAP1 (BioGRID) [PMID 35446349]; BASP1 (BioGRID) [PMID 24981860]; BCAP31 (BioGRID) [PMID 34079125]; BGLT3 (BioGRID) [PMID 32347575].
HSP90B1 interacts with BIRC2 (BioGRID) [PMID 18239673, 25361076]; BIRC3 (BioGRID) [PMID 30948266]; BLK (IntAct/BioGRID) [PMID 25852190]; BMI1 (IntAct) [PMID 34316702]; BRAF (BioGRID) [PMID 27034005]; BRCA1 (BioGRID) [PMID 26831064]; BRCA2 (BioGRID) [PMID 27433848]; BRD4 (BioGRID) [PMID 31239290]; BRINP1 (IntAct/BioGRID) [PMID 26496610]; BSG (BioGRID) [PMID 35831314]; BTF3 (BioGRID) [PMID 33644029]; C15orf39 (IntAct/BioGRID) [PMID 26496610]; C1GALT1 (IntAct/BioGRID) [PMID 30021884]; C1QTNF7 (BioGRID) [PMID 33961781]; C2CD6 (IntAct/BioGRID) [PMID 30021884]; CACYBP (BioGRID) [PMID 27249023]; CAD (BioGRID) [PMID 35831314]; CALM1 (BioGRID) [PMID 24981860]; CALM2 (BioGRID) [PMID 24981860]; CALM3 (BioGRID) [PMID 24981860]; CALR (BioGRID) [PMID 22939629, 24981860, 26344197, 31536960]; CALR3 (BioGRID) [PMID 31056421, 34079125]; CALU (BioGRID) [PMID 26344197, 34079125]; CAMLG (BioGRID) [PMID 32296183]; CAND1 (IntAct/BioGRID) [PMID 21145461].
HSP90B1 interacts with CANX (BioGRID) [PMID 24981860, 26344197, 31536960, 35271311]; CAP1 (BioGRID) [PMID 22863883]; CAPN2 (BioGRID) [PMID 35831314]; CCDC112 (IntAct/BioGRID) [PMID 30021884]; CCDC171 (IntAct/BioGRID) [PMID 30021884]; CCDC8 (BioGRID) [PMID 24711643]; CCNF (BioGRID) [PMID 36114006]; CCT2 (BioGRID) [PMID 23190606]; CCT3 (BioGRID) [PMID 26344197]; CD274 (BioGRID) [PMID 32941674]; CDC37 (BioGRID) [PMID 35831314]; CDC37L1 (BioGRID) [PMID 22863883]; CDC5L (IntAct/BioGRID) [PMID 20467437]; CDC73 (BioGRID) [PMID 27462432]; CDK1 (HPRD) [PMID 15082718]; CDK2 (BioGRID) [PMID 21319273]; CDK5RAP2 (IntAct) [PMID 35709258]; CDYL2 (IntAct/BioGRID) [PMID 30021884]; CEL (HPRD) [PMID 7768954]; CEP63 (IntAct) [PMID 35709258]; CFTR (IntAct/BioGRID) [PMID 26618866, 29924966, 36012204]; CHM (IntAct) [PMID 19615732]; CHMP4C (BioGRID) [PMID 31586073]; CIAO1 (BioGRID) [PMID 37689310]; CIT (BioGRID) [PMID 31586073].
HSP90B1 interacts with CKB (BioGRID) [PMID 24981860]; CLGN (BioGRID) [PMID 26344197]; CLTC (BioGRID) [PMID 26344197]; CLU (IntAct/BioGRID) [PMID 22689054, 26496610]; CLUH (BioGRID) [PMID 35831314]; CNPY2 (IntAct/BioGRID) [PMID 30021884]; COL1A1 (IntAct) [PMID 26848503]; COMP (IntAct) [PMID 23956175]; COPS5 (IntAct/BioGRID) [PMID 21145461]; COPS6 (IntAct/BioGRID) [PMID 21145461]; CORO1C (BioGRID) [PMID 31536960]; COX15 (IntAct/BioGRID) [PMID 29128334]; COX4I1 (BioGRID) [PMID 31536960, 34079125]; COX5A (BioGRID) [PMID 31536960]; COX6C (BioGRID) [PMID 31536960]; COX7A2 (BioGRID) [PMID 31536960]; COX7A2L (BioGRID) [PMID 31536960]; COX7C (BioGRID) [PMID 31536960]; CRELD2 (IntAct/BioGRID) [PMID 30021884]; CSNK2A1 (IntAct/BioGRID/HPRD) [PMID 11557039, 30855574]; CSNK2A2 (BioGRID/HPRD) [PMID 11557039]; CTNNB1 (BioGRID) [PMID 27684187]; CTSB (BioGRID) [PMID 34709727]; CTSD (BioGRID) [PMID 26344197]; CTSL (BioGRID) [PMID 34709727].
HSP90B1 interacts with CTSS (BioGRID) [PMID 34709727]; CTTN (IntAct) [PMID 28877994]; CUL1 (IntAct/BioGRID) [PMID 21145461]; CUL2 (IntAct/BioGRID) [PMID 21145461]; CUL3 (IntAct/BioGRID) [PMID 21145461, 35563538]; CUL4A (IntAct/BioGRID) [PMID 21145461]; CUL4B (BioGRID) [PMID 27580824, 34026424]; CUL5 (IntAct/BioGRID) [PMID 21145461]; CUL7 (BioGRID) [PMID 24711643]; CXCR6 (BioGRID) [PMID 35831314]; CYC1 (BioGRID) [PMID 31536960]; CYSLTR2 (IntAct/BioGRID) [PMID 28298427]; DAAM1 (IntAct/BioGRID) [PMID 30021884]; DBNL (BioGRID) [PMID 35831314]; DCAF4 (BioGRID) [PMID 37689310]; DDOST (BioGRID) [PMID 26344197, 35271311]; DDX39B (BioGRID) [PMID 24981860]; DERL1 (IntAct/BioGRID) [PMID 26496610]; DET1 (BioGRID) [PMID 37689310]; DHFR2 (BioGRID) [PMID 34079125]; DLD (IntAct/BioGRID) [PMID 29128334]; DLST (IntAct/BioGRID) [PMID 29128334]; DNAJB11 (BioGRID) [PMID 33957083]; DNAJB12 (BioGRID) [PMID 33957083]; DNAJB14 (BioGRID) [PMID 33957083].
HSP90B1 interacts with DNAJB9 (BioGRID) [PMID 33957083]; DNAJC10 (BioGRID) [PMID 33957083]; DNAJC16 (BioGRID) [PMID 33957083]; DNAJC18 (BioGRID) [PMID 33957083]; DNAJC2 (BioGRID) [PMID 35271311]; DNAJC3 (BioGRID) [PMID 33957083]; DNAJC30 (BioGRID) [PMID 33957083]; DNASE1L1 (BioGRID) [PMID 33961781]; DNM1L (IntAct/BioGRID) [PMID 29128334]; DOT1L (BioGRID) [PMID 35850772]; DPF2 (BioGRID) [PMID 28533407]; DPP4 (BioGRID) [PMID 34709727]; DTNA (BioGRID) [PMID 20111909]; DUX4 (BioGRID) [PMID 26816005]; DUX4L9 (BioGRID) [PMID 26816005]; E2F1 (BIND) [PMID 12808131]; EBP (IntAct/BioGRID) [PMID 26496610]; ECT2 (BioGRID) [PMID 31586073]; EDEM1 (BioGRID) [PMID 32423001, 33671632]; EDEM3 (BioGRID) [PMID 28366632]; EED (BioGRID) [PMID 24457600]; EEF1D (IntAct) [PMID 20195357]; EFEMP1 (BioGRID) [PMID 27777122]; EFTUD2 (BioGRID) [PMID 28515276]; EGFR (IntAct/BioGRID) [PMID 12471035, 20029029, 28065597, 31980649, 34635651].
HSP90B1 interacts with EIF2AK3 (IntAct/BioGRID) [PMID 11907036]; EIF3C (BioGRID) [PMID 35831314]; EMC2 (BioGRID) [PMID 27342126, 32296183]; ENO1 (BioGRID) [PMID 24981860]; EPHA10 (IntAct/BioGRID) [PMID 35384245]; EPN3 (IntAct/BioGRID) [PMID 30021884]; ERBB2 (IntAct/DIP/BioGRID/HPRD) [PMID 8617772, 23995768, 25898135]; ERGIC1 (BioGRID) [PMID 34079125]; ERLEC1 (BioGRID) [PMID 18264092]; ERLIN2 (IntAct/BioGRID) [PMID 21343306]; ERN2 (IntAct/BioGRID) [PMID 32707033]; ESR1 (BioGRID) [PMID 20348541]; ESR2 (BioGRID) [PMID 29509190]; ESRP2 (IntAct/BioGRID) [PMID 30021884]; EVI5 (IntAct/BioGRID) [PMID 30021884]; EYA1 (IntAct/BioGRID) [PMID 30021884]; EZH2 (BioGRID) [PMID 36517590]; FAF2 (IntAct/BioGRID) [PMID 22119785]; FAM20C (BioGRID) [PMID 32149426]; FANCA (BioGRID/HPRD) [PMID 15082718]; FANCC (BIND/IntAct/BioGRID/HPRD) [PMID 9596688, 14499622, 15082718]; FANCD2 (BioGRID) [PMID 31180492]; FANCE (HPRD) [PMID 15082718]; FANCF (HPRD) [PMID 15082718]; FANCG (HPRD) [PMID 15082718].
HSP90B1 interacts with FBXO6 (BioGRID) [PMID 22268729, 32409323]; FBXW7 (BioGRID) [PMID 33658012]; FHIP2B (IntAct) [PMID 34882091]; FMNL1 (BioGRID) [PMID 23182705]; FNDC3A (BioGRID) [PMID 32963011]; FOS (IntAct) [PMID 20195357]; FURIN (BioGRID) [PMID 34709727]; FUS (BioGRID) [PMID 25192599]; FUT1 (HPRD) [PMID 7768954]; FYN (IntAct/BioGRID) [PMID 31980649]; GABARAP (IntAct) [PMID 20562859]; GABARAPL1 (IntAct) [PMID 20562859]; GABARAPL2 (IntAct) [PMID 20562859]; GABRA1 (BioGRID) [PMID 26945068, 36030824]; GALNS (BioGRID) [PMID 33961781]; GANAB (BioGRID) [PMID 22939629]; GBA1 (IntAct/BioGRID) [PMID 26496610, 34644545]; GLDC (BioGRID) [PMID 34244482]; GLT1D1 (IntAct/BioGRID) [PMID 30021884]; GPR37 (IntAct/BioGRID) [PMID 28298427]; GPRC5B (IntAct/BioGRID) [PMID 30021884]; GRIK1 (IntAct) [PMID 35914814]; GSAP (IntAct/BioGRID) [PMID 30021884]; GSK3B (BioGRID) [PMID 30711629]; H1-2 (IntAct/BioGRID) [PMID 30021884].
HSP90B1 interacts with H1-5 (IntAct/BioGRID) [PMID 30021884]; H2AX (IntAct/BioGRID) [PMID 20000738]; H2AZ2 (BioGRID) [PMID 35831314]; H2BC9 (IntAct/BioGRID) [PMID 30021884]; H4C1 (BioGRID) [PMID 27248496]; H4C11 (BioGRID) [PMID 27248496]; H4C12 (BioGRID) [PMID 27248496]; H4C13 (BioGRID) [PMID 27248496]; H4C14 (BioGRID) [PMID 27248496]; H4C15 (BioGRID) [PMID 27248496]; H4C16 (BioGRID) [PMID 27248496]; H4C2 (BioGRID) [PMID 27248496]; H4C3 (BioGRID) [PMID 27248496]; H4C4 (BioGRID) [PMID 27248496]; H4C5 (BioGRID) [PMID 27248496]; H4C6 (BioGRID) [PMID 27248496]; H4C8 (BioGRID) [PMID 27248496]; H4C9 (BioGRID) [PMID 27248496]; HADHA (BioGRID) [PMID 31536960]; HADHB (BioGRID) [PMID 31536960]; HCN2 (IntAct/BioGRID) [PMID 30021884]; HDAC4 (BioGRID) [PMID 27684187]; HDAC5 (BioGRID) [PMID 21081666]; HDAC6 (BioGRID) [PMID 23703321, 35676659]; HERPUD1 (BioGRID) [PMID 36348010].
HSP90B1 interacts with HEXIM1 (BioGRID) [PMID 29845934]; HLA-DRA (HPRD) [PMID 1512535]; HMGXB4 (IntAct/BioGRID) [PMID 30021884]; HNF4A (BIND) [PMID 14988562]; HNRNPH1 (BioGRID) [PMID 26760575]; HNRNPU (BioGRID) [PMID 26344197]; HOOK2 (IntAct) [PMID 34882091]; HSD17B10 (IntAct/BioGRID) [PMID 29128334]; HSD17B12 (BioGRID) [PMID 26344197]; HSF1 (BioGRID) [PMID 36339263]; HSP90AA1 (BioGRID) [PMID 35271311, 35831314]; HSP90B2P (IntAct/BioGRID) [PMID 30021884]; HSPA13 (IntAct/BioGRID) [PMID 33957083, 35914814]; HSPA5 (IntAct/BioGRID/HPRD) [PMID 9006956, 22939629, 26344197, 26496610, 30021884, 33957083 and 1 more]; HSPA9 (HPRD) [PMID 12470827]; HULC (BioGRID) [PMID 32572027]; HUWE1 (BioGRID) [PMID 25147182]; HYOU1 (HPRD) [PMID 9006956]; IDS (BioGRID) [PMID 33961781]; IFI16 (BioGRID) [PMID 31665637]; IGF1R (IntAct/BioGRID) [PMID 27684187, 35384245]; IKBKG (BioGRID) [PMID 24618592]; IMMT (BioGRID) [PMID 31536960]; INS (BioGRID) [PMID 32457219]; INSR (IntAct/BioGRID) [PMID 35384245].
HSP90B1 interacts with INTS3 (BioGRID) [PMID 35831314]; IPO9 (BioGRID) [PMID 26344197]; IQCB1 (BioGRID) [PMID 21565611]; ISLR (BioGRID) [PMID 33961781]; ITFG1 (BioGRID) [PMID 25437307]; ITGAD (BioGRID) [PMID 33961781]; ITIH3 (BioGRID) [PMID 33961781]; JUN (IntAct) [PMID 25609649]; KCNQ4 (BioGRID) [PMID 23431407]; KDM4B (BioGRID) [PMID 23589305]; KIAA1549 (BioGRID) [PMID 27034005]; KIF14 (BioGRID) [PMID 31586073]; KIF15 (IntAct/BioGRID) [PMID 30021884]; KIF20B (IntAct/BioGRID) [PMID 26496610]; KIF23 (BioGRID) [PMID 31586073]; KIT (BioGRID) [PMID 25737303]; KLF16 (IntAct/BioGRID) [PMID 26496610]; KPNA3 (BioGRID) [PMID 26344197]; KPNA4 (BioGRID) [PMID 26344197]; L1TD1 (IntAct) [PMID 25702638]; LARP7 (BioGRID) [PMID 29845934]; LDLR (BioGRID) [PMID 16257961]; LGALS8 (BioGRID) [PMID 34225486]; LGALS9 (BioGRID) [PMID 31995728]; LIG3 (IntAct/BioGRID) [PMID 30021884].
HSP90B1 interacts with LIMK2 (IntAct/BioGRID) [PMID 25852190]; LINC01554 (BioGRID) [PMID 30809309]; LOXL2 (BioGRID) [PMID 31409639]; LPIN1 (IntAct/BioGRID) [PMID 30021884]; LRP1 (HPRD) [PMID 11861214]; LRPPRC (BioGRID) [PMID 31536960, 35831314]; LRRC59 (BioGRID) [PMID 34079125]; LRRC63 (IntAct/BioGRID) [PMID 30021884]; LRRK2 (IntAct/BioGRID) [PMID 31046837]; LYN (BioGRID) [PMID 23503679]; LYZL2 (IntAct/BioGRID) [PMID 28514442]; MAP2K2 (IntAct/BioGRID) [PMID 32707033]; MAP3K7 (IntAct/BioGRID) [PMID 32707033]; MAPK13 (IntAct) [PMID 19135240]; MAPK15 (IntAct/BioGRID) [PMID 32707033]; MAPK6 (IntAct/BioGRID) [PMID 20936779]; MAPK7 (BioGRID) [PMID 23428871]; MAPT (IntAct) [PMID 32812023, 35063084]; MARCKS (BioGRID) [PMID 24981860]; MARS1 (BioGRID) [PMID 26344197]; MATN3 (IntAct) [PMID 23956175]; MAX (BIND) [PMID 12808131]; MBD3 (BioGRID) [PMID 35831314]; MCF2L (IntAct/BioGRID) [PMID 30021884]; MCM2 (BioGRID) [PMID 25963833].
HSP90B1 interacts with MCM3 (BioGRID) [PMID 22863883]; MCM4 (BioGRID) [PMID 35831314]; MDM2 (IntAct/BioGRID) [PMID 20195357, 25637791]; MEDAG (IntAct/BioGRID) [PMID 30021884]; MEN1 (BioGRID) [PMID 35850772]; MEPCE (BioGRID) [PMID 29845934]; METTL14 (IntAct/BioGRID) [PMID 29507755]; METTL23 (BioGRID) [PMID 23349634]; MGST3 (BioGRID) [PMID 31536960]; MKI67 (IntAct/BioGRID) [PMID 26949251]; MLLT3 (BioGRID) [PMID 20159978]; MRE11 (BioGRID) [PMID 35831314]; MST1R (IntAct/BioGRID) [PMID 35384245]; MSX2 (BioGRID) [PMID 35356984]; MT-CO2 (BioGRID) [PMID 26344197, 31536960]; MTTP (HPRD) [PMID 9694898]; MYC (BIND/BioGRID) [PMID 12808131, 29467282, 35013218, 36424410]; MYCN (BioGRID) [PMID 35013218]; MYL12A (BioGRID) [PMID 31536960]; MYLK4 (IntAct/BioGRID) [PMID 32707033]; MYO10 (IntAct/BioGRID) [PMID 30021884]; MYO1B (IntAct/BioGRID) [PMID 30021884]; NAA40 (BioGRID) [PMID 33916271]; NAPA (IntAct) [PMID 28877994]; NAPG (IntAct) [PMID 28877994].
HSP90B1 interacts with NDN (IntAct/BioGRID) [PMID 32529326]; NDUFA4 (BioGRID) [PMID 31536960]; NDUFA9 (BioGRID) [PMID 31536960]; NDUFS1 (BioGRID) [PMID 31536960]; NDUFS2 (BioGRID) [PMID 31536960]; NDUFS3 (BioGRID) [PMID 31536960]; NDUFS5 (BioGRID) [PMID 31536960]; NDUFS7 (BioGRID) [PMID 31536960]; NDUFS8 (BioGRID) [PMID 31536960]; NDUFV1 (BioGRID) [PMID 31536960]; NEDD4 (IntAct/BioGRID) [PMID 24981860]; NEK7 (IntAct/BioGRID) [PMID 32707033]; NEMF (BioGRID) [PMID 35831314]; NGB (BioGRID) [PMID 31405213]; NIBAN3 (IntAct/BioGRID) [PMID 30021884]; NIPSNAP1 (BioGRID) [PMID 31536960]; NKX3-1 (BioGRID) [PMID 18816836]; NOP56 (BioGRID) [PMID 34079125]; NR2C2 (BioGRID) [PMID 30463901]; NR3C1 (BioGRID) [PMID 35124280]; NR4A1 (IntAct) [PMID 20195357]; NTRK1 (BioGRID) [PMID 25921289]; NTRK3 (IntAct/BioGRID) [PMID 35384245]; NUDCD1 (IntAct) [PMID 29021621]; OBSL1 (BioGRID) [PMID 24711643].
HSP90B1 interacts with ODAD2 (IntAct/BioGRID) [PMID 30021884]; OGN (BioGRID) [PMID 33961781]; OGT (BioGRID) [PMID 32994395]; OS9 (IntAct/BioGRID) [PMID 18264092, 21559462, 22119785, 23097496, 24899641, 26496610 and 1 more]; OST4 (BioGRID) [PMID 35271311]; OTUB1 (IntAct) [PMID 26752685]; OXER1 (BioGRID) [PMID 36348010]; P2RY6 (IntAct/BioGRID) [PMID 30833792]; P4HA1 (BioGRID) [PMID 31536960]; P4HB (BioGRID) [PMID 22939629, 26344197]; PACSIN2 (BioGRID) [PMID 35831314]; PAFAH1B1 (BioGRID) [PMID 37689310]; PAGE4 (BioGRID) [PMID 32698014]; PCDH7 (BioGRID) [PMID 36762613]; PCNA (BioGRID) [PMID 22939629]; PDHA1 (BioGRID) [PMID 31536960]; PDHB (BioGRID) [PMID 31536960]; PDIA3 (BioGRID) [PMID 24981860]; PDIA4 (BioGRID/HPRD) [PMID 1512535, 9006956, 9694898, 24981860, 34079125]; PDIA6 (BioGRID) [PMID 24981860]; PER2 (BioGRID) [PMID 35122331]; PHAX (BioGRID) [PMID 22863883]; PHB1 (BioGRID) [PMID 27025967, 31536960]; PHB2 (BioGRID) [PMID 31536960]; PHF23 (BioGRID) [PMID 35831314].
HSP90B1 interacts with PHGDH (IntAct) [PMID 28877994]; PIH1D1 (BioGRID) [PMID 28515276]; PINK1 (BioGRID) [PMID 31300519]; PLCH1 (BioGRID) [PMID 35831314]; PLD3 (BioGRID) [PMID 35007762]; PLD4 (BioGRID) [PMID 35007762]; PLEKHA4 (BioGRID) [PMID 31091453]; PLEKHA7 (IntAct) [PMID 28877994]; POLK (IntAct/BioGRID) [PMID 30021884]; POLR1A (BioGRID) [PMID 35831314]; POLR2E (IntAct/BioGRID) [PMID 21900206]; PPIB (IntAct/BioGRID) [PMID 22665516, 24981860]; PPME1 (BioGRID) [PMID 26499835]; PPP1R12A (IntAct/BioGRID) [PMID 30021884]; PPP6R3 (BioGRID) [PMID 35831314]; PPT1 (BioGRID) [PMID 26217791]; PRC1 (BioGRID) [PMID 31586073]; PRDX4 (BioGRID) [PMID 31536960]; PRKCA (BioGRID) [PMID 22519731]; PRKCSH (BioGRID) [PMID 22939629]; PRKCZ (IntAct/BioGRID) [PMID 32707033]; PRKN (IntAct/BioGRID) [PMID 24244333, 25959826, 32929329, 35256949, 35509820]; PRMT1 (BioGRID) [PMID 34728620]; PRNP (IntAct/BioGRID) [PMID 29791485]; PSMA1 (BioGRID) [PMID 35831314].
HSP90B1 interacts with PSMA3 (BioGRID) [PMID 22079093, 35831314]; PSMA6 (BioGRID) [PMID 35831314]; PSMD14 (BioGRID) [PMID 35530310]; PSMD2 (BioGRID) [PMID 35831314]; PSMD7 (BioGRID) [PMID 35831314]; PTEN (BioGRID) [PMID 31685992]; PTGES3 (BioGRID) [PMID 35271311]; PTGFR (IntAct/BioGRID) [PMID 30021884]; PTPN11 (BioGRID) [PMID 19299420]; PTPRN (IntAct/BioGRID) [PMID 27880917]; PTPRR (IntAct/BioGRID) [PMID 31980649]; PVT1 (BioGRID) [PMID 36348010]; PXMP2 (BioGRID) [PMID 34079125]; QARS1 (BioGRID) [PMID 35831314]; RAB5IF (BioGRID) [PMID 31536960]; RAB7A (BioGRID) [PMID 26344197]; RAB8A (IntAct/BioGRID) [PMID 30021884]; RABGAP1 (BioGRID) [PMID 35831314]; RABGEF1 (BioGRID) [PMID 35831314]; RACK1 (BioGRID) [PMID 22939629]; RAE1 (BioGRID) [PMID 19615732]; RASGRP4 (IntAct/BioGRID) [PMID 30021884]; RB1CC1 (IntAct/BioGRID) [PMID 30021884]; RBM39 (BioGRID) [PMID 28302793]; RCN1 (BioGRID) [PMID 26344197].
HSP90B1 interacts with RECQL4 (BioGRID) [PMID 29229926]; RELCH (BioGRID) [PMID 22863883]; RER1 (BioGRID) [PMID 35271311]; RFWD3 (IntAct/BioGRID) [PMID 26496610]; RIGI (BioGRID) [PMID 32513696]; RIPK4 (IntAct/BioGRID) [PMID 32707033]; RMDN3 (BioGRID) [PMID 32877691]; RNF115 (BioGRID) [PMID 35343654]; RNF144A (BioGRID) [PMID 29212245]; RNF181 (BioGRID) [PMID 29511261]; RNF185 (BioGRID) [PMID 17558393]; RNF4 (BioGRID) [PMID 29180619]; RNF43 (BioGRID) [PMID 34702444]; RNF8 (BioGRID) [PMID 35831895]; RPN1 (IntAct/BioGRID) [PMID 26344197, 28877994, 35271311]; RPN2 (BioGRID) [PMID 26344197, 34079125, 35271311]; RPRD1B (IntAct) [PMID 28877994]; RPSA (IntAct) [PMID 28877994]; RRBP1 (IntAct) [PMID 28877994]; RSPRY1 (IntAct) [PMID 28877994]; RUFY1 (IntAct/BioGRID) [PMID 30021884]; RXFP3 (IntAct/BioGRID) [PMID 28298427]; RXRB (IntAct) [PMID 20195357]; SAFB (IntAct) [PMID 28877994]; SAR1B (BioGRID) [PMID 35271311].
HSP90B1 interacts with SDC4 (IntAct) [PMID 28877994]; SDHA (IntAct/BioGRID) [PMID 29128334]; SEC13 (IntAct) [PMID 28877994]; SEC23A (IntAct) [PMID 28877994]; SEC23B (IntAct) [PMID 28877994]; SEC24C (IntAct) [PMID 28877994]; SEC61B (BioGRID) [PMID 34079125]; SEC62 (BioGRID) [PMID 32788342]; SEH1L (IntAct) [PMID 28877994]; SEL1L (IntAct/BioGRID) [PMID 26496610]; SEMA7A (IntAct) [PMID 28877994]; SENP3 (BioGRID) [PMID 26511642]; SEPHS1 (IntAct) [PMID 28877994]; SEPTIN2 (IntAct) [PMID 28877994]; SEPTIN7 (IntAct) [PMID 28877994]; SERPINE1 (IntAct/BioGRID) [PMID 30833792]; SERPINH1 (IntAct) [PMID 28877994]; SET (IntAct) [PMID 28877994]; SETD1A (IntAct) [PMID 28877994]; SF1 (IntAct) [PMID 28877994]; SFN (BioGRID) [PMID 35831314]; SFPQ (IntAct) [PMID 28877994]; SGF29 (IntAct) [PMID 28877994]; SGTA (IntAct) [PMID 28877994]; SGTB (BioGRID) [PMID 32296183].
HSP90B1 interacts with SH3GL1 (IntAct) [PMID 28877994]; SH3KBP1 (IntAct) [PMID 28877994]; SH3RF3 (IntAct/BioGRID) [PMID 30021884]; SHKBP1 (IntAct) [PMID 28877994]; SHTN1 (BioGRID) [PMID 22863883]; SIPA1L3 (IntAct) [PMID 28877994]; SIRPA (BioGRID) [PMID 19299420]; SIRT3 (IntAct/BioGRID) [PMID 19343720]; SLBP (IntAct) [PMID 28877994]; SLC16A11 (IntAct) [PMID 28666119]; SLC25A1 (IntAct/BioGRID) [PMID 30021884]; SLC25A3 (BioGRID) [PMID 26344197]; SLC33A1 (IntAct/BioGRID) [PMID 26496610]; SMARCA4 (BioGRID) [PMID 11726552]; SMARCB1 (IntAct) [PMID 30108113]; SMARCC1 (BioGRID) [PMID 11726552]; SMARCC2 (BioGRID) [PMID 11726552]; SMC3 (BioGRID) [PMID 35831314]; SMG1 (IntAct/BioGRID) [PMID 26496610]; SMN1 (IntAct) [PMID 28877994]; SMN2 (IntAct) [PMID 28877994]; SMTN (IntAct) [PMID 28877994]; SNRNP70 (IntAct) [PMID 28877994]; SNW1 (IntAct/BioGRID) [PMID 20467437, 28877994]; SNX9 (IntAct) [PMID 28877994].
HSP90B1 interacts with SOAT1 (IntAct/BioGRID) [PMID 29128334]; SOD1 (IntAct/BioGRID) [PMID 24981860, 29128334]; SOD2 (IntAct) [PMID 20195357]; SORBS1 (IntAct) [PMID 28877994]; SORBS2 (IntAct) [PMID 28877994]; SPINT1 (IntAct) [PMID 28877994]; SPRTN (BioGRID) [PMID 33567341]; SPTAN1 (IntAct) [PMID 28877994]; SPTBN1 (IntAct/BioGRID) [PMID 28877994, 35831314]; SQSTM1 (IntAct) [PMID 28877994]; SRBD1 (IntAct/BioGRID) [PMID 30021884]; SRC (IntAct) [PMID 28877994]; SRRM2 (IntAct) [PMID 28877994]; SRRT (IntAct) [PMID 28877994]; SRSF9 (BioGRID) [PMID 26344197]; SSR1 (IntAct) [PMID 28877994]; ST6GAL1 (HPRD) [PMID 7768954]; STAT1 (BioGRID) [PMID 18662321]; STAT3 (BioGRID) [PMID 18662321]; STAU1 (BioGRID) [PMID 30948266]; STIM1 (BioGRID) [PMID 35271311]; STIP1 (BioGRID) [PMID 33239621]; STOML2 (IntAct) [PMID 28877994]; STON2 (IntAct) [PMID 28877994]; STT3B (BioGRID) [PMID 35271311].
HSP90B1 interacts with STXBP2 (IntAct/BioGRID) [PMID 30021884]; SUCLG2 (BioGRID) [PMID 26344197]; SUGT1 (BioGRID) [PMID 27249023]; SUMO2 (BioGRID) [PMID 24981860]; SUN1 (IntAct/BioGRID) [PMID 30021884]; SUPT6H (BioGRID) [PMID 19299420]; SWAP70 (IntAct/BioGRID) [PMID 30021884]; SYNE3 (BioGRID) [PMID 34079125]; SYVN1 (BioGRID) [PMID 32888949, 34196494]; TCOF1 (BioGRID) [PMID 35831314]; TCTN1 (IntAct/BioGRID) [PMID 26638075]; TCTN2 (IntAct/BioGRID) [PMID 26638075]; TCTN3 (IntAct/BioGRID) [PMID 26638075]; TERF1 (BioGRID) [PMID 20811636]; TERF2 (BioGRID) [PMID 20811636]; TEX101 (IntAct/BioGRID) [PMID 30097533]; TFAM (BioGRID) [PMID 31536960]; TFCP2 (BioGRID) [PMID 31501420]; TG (HPRD) [PMID 9006956, 10049727]; TGOLN2 (BioGRID) [PMID 35696571]; TKT (BioGRID) [PMID 24981860]; TLE2 (BioGRID) [PMID 37689310]; TLR1 (HPRD) [PMID 11584270]; TLR2 (HPRD) [PMID 11912201]; TLR4 (HPRD) [PMID 11912201].
HSP90B1 interacts with TMC6 (IntAct/BioGRID) [PMID 30021884]; TMEM106B (BioGRID) [PMID 33545068]; TMPRSS2 (BioGRID) [PMID 34709727]; TMPRSS4 (BioGRID) [PMID 34709727]; TNFRSF1B (IntAct) [PMID 14743216]; TNIP2 (BioGRID) [PMID 27609421]; TOLLIP (BioGRID) [PMID 33545068]; TOMM22 (BioGRID) [PMID 31536960]; TOMM40 (BioGRID) [PMID 31536960]; TOMM5 (BioGRID) [PMID 31536960]; TOP3B (BioGRID) [PMID 34709727]; TP53 (BioGRID) [PMID 25637791, 32807901, 35831314]; TPI1 (BioGRID) [PMID 24981860]; TPM1 (BioGRID) [PMID 22863883]; TRIM24 (IntAct/BioGRID) [PMID 24981860]; TRIM37 (BioGRID) [PMID 33194618]; TRIM64 (BioGRID) [PMID 36229750]; TRIM67 (BioGRID) [PMID 36215168]; TRIM68 (BioGRID) [PMID 24999993]; TSR1 (BioGRID) [PMID 26344197]; TUBB (BioGRID) [PMID 35831314]; TUBB4B (BioGRID) [PMID 35271311]; TUFM (BioGRID) [PMID 32877691]; TXNDC11 (BioGRID) [PMID 21988832]; TXNIP (BioGRID) [PMID 31669268].
HSP90B1 interacts with TXNL1 (BioGRID) [PMID 35831314]; U2AF2 (BioGRID) [PMID 26641092]; UBA5 (IntAct/BioGRID) [PMID 20562859]; UBASH3A (BioGRID) [PMID 31659016]; UBE2M (BioGRID) [PMID 28581483]; UBE2O (BioGRID) [PMID 36273042]; UBE3C (BioGRID) [PMID 30503554]; UCHL3 (BioGRID) [PMID 30559450]; UFL1 (BioGRID) [PMID 32807901]; UGGT1 (IntAct/BioGRID) [PMID 26496610]; UQCRC1 (BioGRID) [PMID 31536960]; UQCRC2 (BioGRID) [PMID 26344197, 31536960]; UQCRQ (BioGRID) [PMID 31536960]; USO1 (BioGRID) [PMID 26344197]; USP25 (BioGRID) [PMID 22863883]; VAPA (BioGRID) [PMID 34079125]; VCP (BioGRID) [PMID 26344197]; VDAC1 (IntAct/BioGRID) [PMID 29128334, 31536960]; VDAC2 (BioGRID) [PMID 31536960]; VDAC3 (BioGRID) [PMID 31536960]; VIRMA (BioGRID) [PMID 29507755]; VPS13C (IntAct/BioGRID) [PMID 30021884]; VPS35 (BioGRID) [PMID 35831314]; VPS50 (BioGRID) [PMID 35831314]; VWF (BioGRID) [PMID 10887119].
HSP90B1 interacts with WDR5 (BioGRID) [PMID 33022573]; WDR76 (BioGRID) [PMID 27248496]; WSB2 (BioGRID) [PMID 37689310]; XPC (BioGRID) [PMID 35831314]; XPOT (BioGRID) [PMID 35831314]; XRCC3 (IntAct/BioGRID) [PMID 26496610]; XRRA1 (IntAct/BioGRID) [PMID 30021884]; YAP1 (BioGRID) [PMID 25796446, 31501420]; ZBTB18 (IntAct) [PMID 35800763]; ZBTB8OS (BioGRID) [PMID 26344197]; ZC3H18 (BioGRID) [PMID 29298432]; ZNF746 (BioGRID) [PMID 25315684]; ZNF780A (IntAct/BioGRID) [PMID 30021884]; ZRANB1 (BioGRID) [PMID 35944360].
HSP90B1 is in a complex with AUP1 (CORUM) [PMID 28411238]; BSG (CORUM) [PMID 28411238]; DERL2 (CORUM) [PMID 28411238]; ERLEC1 (CORUM) [PMID 28411238]; ERLIN2 (CORUM) [PMID 28411238]; FAF2 (CORUM) [PMID 28411238]; FAM8A1 (CORUM) [PMID 28411238]; HSPA5 (CORUM) [PMID 28411238]; OS9 (CORUM) [PMID 28411238]; SEL1L (CORUM) [PMID 28411238]; SYVN1 (CORUM) [PMID 28411238]; UBE2J1 (CORUM) [PMID 28411238].